lateral element
Mus musculus, Gene Ontology annotations

A proteinaceous core found between sister chromatids during meiotic prophase.

Identifier: GO:0000800
Synonyms: axial element
Parent terms: is a cellular anatomical structure; part of synaptonemal complex
Aspect: cellular component
Evidence codes: IBA biological aspect of ancestor; IDA direct assay; IEA electronic annotation; ISO sequence orthology; TAS traceable author statement

Genes annotated directly (19):
- Blm (Bloom syndrome, RecQ like helicase): located in, ISO
- Brca1 (breast cancer 1, early onset): located in, IEA; ISO PMID:9774970
- Brca2 (breast cancer 2, early onset): located in, IEA; ISO PMID:9774970
- Dmc1 (DNA meiotic recombinase 1): located in, IDA PMID:30718482
- Incenp (inner centromere protein): located in, IDA (part of spermatocyte) PMID:19283064
- Kash5 (KASH domain containing 5): is active in, IBA | located in, IDA PMID:24062341
- Mei4 (meiotic double-stranded break formation protein 4): is active in, IBA | located in, IDA (part of spermatocyte) PMID:20551173; IDA (part of oocyte) PMID:20551173
- Rad21l (RAD21-like (S. pombe)): located in, IDA PMID:21743440
- Rad51 (RAD51 recombinase): located in, IDA PMID:18694567; IDA (part of spermatocyte) PMID:21743440; IEA; ISO PMID:9774970
- Rec8 (REC8 meiotic recombination protein): located in, IDA (part of primary oocyte; part of germ cell of ovary) PMID:15870106; IDA (part of oocyte) PMID:32328639
- Rpa1 (replication protein A1): located in, IDA (part of spermatocyte) PMID:21743440; IDA (part of spermatocyte) PMID:22711701
- Smc1a (structural maintenance of chromosomes 1A): located in, ISO
- Smc1b (structural maintenance of chromosomes 1B): located in, IDA (part of primary oocyte; part of germ cell of ovary) PMID:15870106; IDA (part of spermatocyte) PMID:22711701
- Smc3 (structural maintenance of chromosomes 3): located in, IDA (part of primary oocyte; part of germ cell of ovary) PMID:15870106; IDA (part of spermatocyte) PMID:22711701; IDA (part of oocyte) PMID:32328639
- Stag3 (STAG3 cohesin complex component): located in, IDA (part of spermatocyte) PMID:22711701
- Sycp1 (synaptonemal complex protein 1): located in, TAS PMID:15944401
- Sycp2 (synaptonemal complex protein 2): is active in, IBA | located in, IDA (part of spermatocyte) PMID:18283110; IDA PMID:22011390; IDA (part of spermatocyte) PMID:22711701; IDA (part of spermatocyte) PMID:23133398; 1 more
- Sycp2l (synaptonemal complex protein 2-like): is active in, IBA | located in, IDA (part of oocyte; existence starts and ends during diplotene) PMID:26362258
- Sycp3 (synaptonemal complex protein 3): located in, IDA PMID:10678170; IDA (part of spermatocyte) PMID:18802469; IDA (part of mature gamma-delta T cell) PMID:19283064; IDA PMID:21539824; 9 more
